Organism: Homo sapiens
Source: Harmonizome dataset Pathway Commons Protein-Protein Interactions
Set type: interacting protein
Association: protein-protein associations from low-throughput or high-throughput protein-protein interaction data
Measurement: association by data aggregation

Genes (1):
- UEVLD (UEV and lactate/malate dehyrogenase domains)

Set: GALM
galactose mutarotase (aldose 1-epimerase). This gene encodes an enzyme that catalyzes the epimerization of hexose sugars such as glucose and galactose. The encoded protein is expressed in the cytoplasm and has a preference for galactose. The encoded protein may be required for normal galactose metabolism by maintaining the equilibrium of alpha and beta anomers of galactose.[provided by RefSeq, Mar 2009] (NCBI Entrez Gene Database, 130589)
Link: http://www.ncbi.nlm.nih.gov/gene/130589
